Organism: Homo sapiens
Source: miEAA, GO Annotations indirect mature

microRNAs (33):
- hsa-miR-193b-3p
- hsa-miR-542-3p
- hsa-miR-6077
- hsa-miR-27a-3p
- hsa-miR-4707-3p
- hsa-miR-4632-3p
- hsa-miR-485-5p
- hsa-miR-4504
- hsa-miR-30a-5p
- hsa-miR-6884-5p
- hsa-miR-205-5p
- hsa-miR-30e-5p
- hsa-miR-181b-5p
- hsa-miR-186-5p
- hsa-miR-375-3p
- hsa-miR-449c-5p
- hsa-miR-30d-5p
- hsa-miR-30c-5p
- hsa-miR-7974
- hsa-miR-335-5p
- hsa-miR-26b-5p
- hsa-miR-4783-3p
- hsa-miR-34b-5p
- hsa-miR-340-5p
- hsa-miR-1827
- hsa-miR-27b-3p
- hsa-miR-2682-5p
- hsa-miR-30b-5p
- hsa-miR-181a-5p
- hsa-miR-7108-3p
- hsa-miR-181d-5p
- hsa-miR-193a-3p
- hsa-miR-181c-5p

microRNA set: 1-alkylglycerophosphocholine O-acetyltransferase activity (GO:0047192)
